# SAMD9L

Organism: Homo sapiens
Source: miEAA, miRTarBase mature

microRNAs (34):
hsa-miR-4455, hsa-miR-93-5p, hsa-miR-574-5p, hsa-miR-106b-5p, hsa-miR-6508-5p, hsa-miR-3150a-3p, hsa-miR-6731-5p, hsa-miR-3672, hsa-miR-6867-5p, hsa-miR-6796-3p, hsa-miR-1301-5p, hsa-miR-146a-5p, hsa-miR-1343-5p, hsa-miR-6857-5p, hsa-miR-8085, hsa-miR-6763-5p, hsa-miR-6810-5p, hsa-miR-2110, hsa-miR-20b-5p, hsa-miR-3147, hsa-miR-450a-2-3p, hsa-miR-517-5p, hsa-miR-8067, hsa-miR-5192, hsa-miR-6825-5p,
hsa-miR-4425, hsa-miR-939-5p, hsa-miR-20a-5p, hsa-miR-17-5p, hsa-miR-6864-3p, hsa-miR-873-3p, hsa-miR-519d-3p, hsa-miR-3175, hsa-miR-6502-5p
